GO term: tRNA guanylyltransferase activity
Species: Mus musculus
Database: Gene Ontology annotations
Description: Catalysis of the posttranscriptional addition of a guanyl residue to the 5' end of a tRNA molecule; observed for His tRNAs.
Identifier: GO:0008193
Parent terms: is a RNA guanylyltransferase activity; is a catalytic activity, acting on a tRNA
Aspect: molecular function
Evidence codes: IBA biological aspect of ancestor; IEA electronic annotation; ISO sequence orthology; ISS sequence or structural similarity

Genes annotated directly (1):
- Thg1l (tRNA-histidine guanylyltransferase 1-like (S. cerevisiae)): enables, IEA; ISS; IBA; ISO
